Organism: Caenorhabditis elegans
Source: WormEnrichr library GO Biological Process AutoRIF Predicted zscore
Set type: genes predicted for the term from their co-expression with genes already linked to it

Genes (200):
act-2, ani-1, ari-1.3, ari-1.4, B0001.8, B0205.1, B0205.9, bath-2, bath-42, brf-1, bub-3, C08F8.3, C49F5.6, C50B6.3, capg-2, ccep-97, cdc-25.1, cdc-5L, cdk-1, cec-3, ceh-83, citk-2, cku-70, clec-91, ctf-4,
cyb-1, cyk-4, D2030.8, ddx-17, dnj-11, dnsn-1, dpf-3, dpl-1, drp-1, drsh-1, dsb-2, dscc-1, dsh-2, dut-1, EEED8.3, efl-1, egc-2, ergo-1, eri-1, eri-5, F09G2.8, F10E9.3, F14D7.2, F14H3.3, F14H3.5,
F26A1.1, F40F8.11, F41G3.6, F56D2.2, F56F11.4, F59E12.1, fbxa-206, fbxa-210, fbxl-2, flh-1, fzy-1, gip-2, gld-3, glh-3, gmpr-1, gon-4, hal-2, hcf-1, him-10, him-17, hira-1, hrpf-2, hrpk-2, hsr-9, icp-1,
ifet-1, ify-1, imb-2, ints-7, isw-1, K02F6.7, kle-2, knl-1, lex-1, lin-35, lin-53, lin-54, lin-65, lmn-1, lrr-1, madf-6, mbtr-1, mcm-10, mcm-3, mcm-4, mcm-5, mcm-6, mcm-7, meg-4, mei-1,
mes-4, mip-2, mop-25.3, mre-11, msh-2, mus-101, nasp-2, ndc-80, nop-1, npp-10, npp-19, npp-2, npp-23, npp-5, orc-4, orc-5, otub-3, parp-2, pash-1, patr-1, pcn-1, pig-1, plk-1, pold-1, pold-2,
pole-1, pri-1, prmt-9, prp-31, R05G9.3, R144.10, rad-51, ran-1, rba-1, rcor-1, rfc-3, rif-1.1, rnh-2, rnr-1, rnr-2, rpa-1, rpa-2, rpb-3, rsa-1, san-1, scc-1, sel-10, set-21, set-22, set-24,
set-4, skp-1, slc-17.2, slx-1, smc-5, sna-2, snpc-4, spd-2, spd-5, spt-16, sun-1, sut-6, swsn-2.2, syp-6, T05F1.2, T16G12.6, T19H12.2, T23B3.1, T24D1.2, tag-342, tba-1, tbg-1, tbp-1, tdp-1, tftc-3,
tim-1, toe-2, trcs-2, tsp-12, tyms-1, ubq-1, ulp-2, ung-1, usp-14, vrk-1, W03C9.2, W04D2.4, wapl-1, wdr-5.1, wee-1.3, Y105E8A.21, Y106G6H.6, Y14H12B.2, Y24F12A.1, Y57A10A.8, ythc-2, zen-4, zipt-2.4, ZK688.9, zyg-12

Gene list: mitotic spindle checkpoint (GO:0071174)
